Organism: Gallus gallus
Source: Gene Ontology annotations
Aspect: biological process
Evidence codes: IEA electronic annotation

Genes annotated directly (2):
- BEST1 (bestrophin 1): involved in, IEA
- KCNK7 (potassium two pore domain channel subfamily K member 7): involved in, IEA

GO term: glutamate secretion
The controlled release of glutamate by a cell. The glutamate is the most abundant excitatory neurotransmitter in the nervous system.
Identifier: GO:0014047
Parent terms: is a dicarboxylic acid transport; is a acidic amino acid transport; is a secretion by cell; is a nitrogen compound transport
